calmodulin-activated 3',5'-cyclic-GMP phosphodiesterase activity
Canis lupus familiaris, Gene Ontology annotations

Catalysis of the reactions: nucleoside 3',5'-cyclic GMP + H2O = GMP + H+; this activity is activated by binding to calcium-bound calmodulin.

Identifier: GO:0048101
Synonyms: calcium- and calmodulin-regulated cGMP-specific phosphodiesterase activity; calcium- and calmodulin-regulated cyclic-GMP phosphodiesterase activity; calcium/calmodulin-regulated cGMP-specific phosphodiesterase activity
Parent terms: is a 3',5'-cyclic-GMP phosphodiesterase activity
Aspect: molecular function
Evidence codes: IEA electronic annotation

Genes annotated directly (1):
- PDE1A (phosphodiesterase 1A): enables, IEA
